# regulation of TOR signaling (GO:0032006)

Organism: Drosophila melanogaster
Source: FlyEnrichr library GO Biological Process GeneRIF
Set type: genes linked to the term through PubMed papers that mention both

Genes (16):
- Myc (Myc)
- wrd (well-rounded)
- Dref (DNA replication-related element factor)
- rept (reptin)
- pont (pontin)
- Mgtor (Megator)
- wac (wee Augmin)
- Atg7 (Autophagy-related 7)
- mTor (mechanistic Target of rapamycin)
- Atg9 (Autophagy-related 9)
- HDAC1 (Histone deacetylase 1)
- Atg5 (Autophagy-related 5)
- Wdr24 (WD repeat domain 24)
- Akt (Akt kinase)
- 192347
- CycG (Cyclin G)
